Organism: Saccharomyces cerevisiae
Source: YeastEnrichr library GO Biological Process 2018
Set type: genes annotated to a Gene Ontology biological process

Genes (38):
YCK2, PKP1, KNS1, YIR042C, CTK1, CKA2, DUN1, VHS1, HSL1, CDC7, PKH3, PKH1, CKA1, TPK1, NPR1, PKP2, CBK1, PKC1, HRR25, TOR1, YCK3, IPL1, TDA1, YPK2, DBF20,
CKB1, YCK1, YPK3, ARD1, MCK1, SCH9, DBF2, RIM15, CKB2, CDC28, PKH2, NNK1, YPK1

Gene set: peptidyl-serine modification (GO:0018209)
